Organism: Rattus norvegicus
Source: Alliance of Genome Resources disease annotations
Evidence codes: IEA electronic annotation

Associated genes (4):
- Cryab (crystallin, alpha B): implicated via orthology, IEA based on CRYAB (Hsa), Cryab (Mmu), l(2)efl (Dme)
- Cryaa (crystallin, alpha A): implicated via orthology, IEA based on l(2)efl (Dme)
- Hspb6 (heat shock protein family B (small) member 6): implicated via orthology, IEA based on l(2)efl (Dme)
- Hspb2 (heat shock protein family B (small) member 2): implicated via orthology, IEA based on l(2)efl (Dme)

Disease: adult-onset myofibrillar myopathy 2A
A myofibrillar myopathy that has material basis in heterozygous mutation in the alpha-B-crystallin gene on chromosome 11q23.
Identifier: DOID:0080093
Synonyms: alpha-B crystallinopathy; cardioskeletal myopathy, desmin-related, with cataract; desmin-related myopathy, associated with mutation in the CRYAB gene; MFM2; myofibrillar myopathy 2; myofibrillar myopathy, alpha-B crystallin-related
Parent terms: is a cardiomyopathy; is a autosomal dominant disease; is a myofibrillar myopathy; is a cataract
